Phenotype: larval labial segment
Species: Drosophila melanogaster
Database: FlyBase phenotype annotations (phenotypic class, or the anatomical structure affected)
Description: Any labial segment of the larva.
Identifier: FBbt:00001740
Parent terms: is a labial segment; is a larval gnathal segment
Child terms with annotated genes: labial disc (7); embryonic/larval labial segment sensillum (1); larval labial sensory complex (5)

Genes whose perturbation gives this phenotype (1):
- hb (hunchback): hb<8> PMID:9376318; hb<12> PMID:11518507

Further genes annotated to more specific terms (10):
- fkh (fork head)
- gt (giant)
- Dll (Distal-less)
- Scr (Sex combs reduced)
- Dfd (Deformed)
- eya (eyes absent)
- l(2)gd1 (lethal (2) giant discs 1)
- l(2)talc (lethal (2) tumorous antennal, labial, clypeo-labral imaginal discs)
- zip (zipper)
- pb (proboscipedia)
